Bladder_Osman06_346genes_BladderVsTesticularVsKidney
Homo sapiens, GeneSigDB

SupplementTable2b. List of bladder cancer specific genes (346)  Bladder cancer versus testicular and kidney cancer

Tissue: Bladder
Study organism: Human
Platform: affy_U133Plus2
Source paper: PMID 16740760, TableS2b1

Genes (292):
SRSF6, IGFBP7, MOB1A, CITED2, ACTR6, RPL3, SIN3A, RP11-285F7.2, SEPTIN2, RIOK3, TNKS2, FAR1, RPL38, FAM120A, FLNA, RPL13, TMEM107, DNAJB14, CENATAC, ZYG11B, RAD21, TMC8, RPL4, RBM4, ABRAXAS2,
TMEM268, PTPN22, PDAP1, GNB1, NISCH, ZNF274, MAP3K2, GNAS, GGA2, IKZF1, IER3IP1, ATP8B1, SPI1, MOSMO, RPL14, ENGASE, ADSS2, ZER1, PUM1, OGA, IQGAP1, MAGT1, CBFA2T2, TTF1, MPRIP,
ELF1, RP11-16F15.1, RBM33, ERGIC2, PPP2R5C, NBEAL1, AC068134.10, CD53, MALAT1, STRN, EDEM3, ZNF148, CDADC1, TTC33, ATF7IP, TMOD3, MBNL1, NRIP1, RING1, RPS6KA5, ASXL2, PTP4A2, GAS7, KLHL6, SRSF4,
RPL10A, ATP11B, GLUD2, HERC2P9, ACBD5, ARF1, ARFGAP2, SNOU13, TMED5, RPS17, GRIPAP1, SART1, EEIG1, RPLP2, PLSCR1, EDF1, MR1, TSPAN31, ZNF253, GFOD3P, GCLM, TIPRL, CPNE3, RPS4X, FRMD4B,
EPC1, SAMD4B, USP7, RAB27A, AOC2, MAN2A1, FXR1, VTA1, DCUN1D1, TNFAIP2, CHST2, GSDMD, RSF1, ZFAND3, ATG5, INO80D, PSME4, TMEM33, FNIP1, CELF2, PDIA3, WIPI2, ST3GAL1, PHF20, TAF15,
CCAR2, SCP2, CTDSP2, SNORA7A, MDM4, SSU72, ERAP1, MRPS10, SAFB, USP36, SCAMP1, KLHL9, BCL2L11, SP110, TOX4, MPZL1, TUG1, SATB1, GLUD1, ZNF493, HSP90B1, ZNF791, SCAP, RP11-512M8.5, AKT2,
ZC3H7A, CYB561D1, DNAJC7, IFNGR1, PDCD4, TAGAP, ZDHHC5, RPS15, WIPF2, RASEF, CR786580.1, RPL13A, SEPTIN6, SNX16, TMPO, SCARB2, SNORD68, AKT1, PPTC7, NBN, AC090579.1, KBTBD6, GLIPR1, AGPS, AZI2,
B4GALT6, GPBP1, FAU, SELENOH, ARID1A, FMNL1, BICD2, PML, ASB8, PITPNC1, GATD3, RO60, IMPACT, GARRE1, LNPK, RAD50, ITPKB, TPM4, ALG13, CTSC, DPF2, SLC25A40, TNKS, PRPF3, TMED7,
NBPF20, RPS18, AC013461.1, ZNF638, INPP5A, KPNA6, MLXIP, CCZ1B, TRIM38, CSTF2T, NFATC1, TEFM, FCMR, RAD23B, CERT1, PCMTD1, SNORD34, RNH1, IFNAR2, LIN7C, WDR41, FOXN2, USP1, SUZ12, WDR33,
RPS3, TMX1, CD44, TNNI3K, HMGN4, GLYR1, RP11-864I4.1, EIF4G1, TRIM56, DGKA, TAPBP, RAB10, SERINC3, ENO1, ZNF641, PRNP, NDUFS1, GBE1, HSPA13, HSP90AA1, LRRFIP1, GART, ELL, MEX3C, SNRNP200,
TM9SF4, ARPC4-TTLL3, RPS10, HYPK, LILRA2, C2orf68, ENPP4, TMEM63A, U6, YEATS4, EFHC1, NXT2, TRAF7, FOLR1, PHF1, MTCH1, MASP2, STRN3, SNORD22, RBMS1, UBE2W, NSD3, STK4, ZNF398, ABL2,
ZNF562, MARS1, TENT4A, SMARCC2, FCRL2, EIF5B, SMC3, OFD1, SNORA70, IL24, NOSIP, CAMK1D, CSNK1A1, USP42, THAP6, ZNF875, SIK3
